Organism: Schizosaccharomyces pombe
Source: Gene Ontology annotations
Aspect: molecular function
Evidence codes: IDA direct assay

Genes annotated directly (1):
- jmj2: enables, IDA PMID:17550896

Further genes annotated to more specific terms (3):
lid2, lsd1, lsd2

GO term: histone H3K4 demethylase activity
Catalysis of the removal of a methyl group from a modified lysine residue at position 4 of the histone H3 protein.
Identifier: GO:0032453
Synonyms: histone demethylase activity (H3-K4 specific); histone demethylase activity (H3K4-specific); histone H3-K4 demethylase activity; histone H3-methyl-lysine-4 demethylase activity
Parent terms: is a histone H3 demethylase activity
Child terms with annotated genes: histone H3K4me/H3K4me2/H3K4me3 demethylase activity (2); FAD-dependent H3K4me/H3K4me3 demethylase activity (2)
